# Wolman Disease

Organism: Homo sapiens
Source: DisGeNET, all sources
Class: Disease or Syndrome

Score 0.3 or more (1):
- LIPA (lipase A, lysosomal acid type)

Score below 0.1, mostly text-mined (18):
CES1, HLA-L, LIPF, CHIT1, SOAT2, ABCA1, ACVRL1, CAT, CEL, GPT, NCAM1, NHS, CCL18, SLPI, RAB7A, XPR1, CUL9, RAB7B

UMLS: C0043208
